# intermediate layer of spindle pole body

Organism: Saccharomyces cerevisiae S288C
Source: Gene Ontology annotations
Aspect: cellular component
Evidence codes: IDA direct assay

Structure between the central and outer plaques of the spindle pole body.

Genes annotated directly (1):
- SPC42 (Spc42p): located in, IDA PMID:9215630

Identifier: GO:0005821
Parent terms: is a cellular anatomical structure; part of spindle pole body
